Organism: Homo sapiens
Source: Probes & Drugs

Targets (62):
- 1272966: biochemical pActivity 6.76
- ABCB11 (ATP binding cassette subfamily B member 11): biochemical pActivity 4.47
- ADORA3 (adenosine A3 receptor): biochemical pActivity 5.04; cellular pActivity 4.74
- ADRA2B (adrenoceptor alpha 2B): biochemical pActivity 5.73; cellular pActivity 5.99
- ADRB3 (adrenoceptor beta 3): biochemical pActivity 5.28; cellular pActivity 4.86
- ALOX15 (arachidonate 15-lipoxygenase): biochemical pActivity 7.31
- ALOX5 (arachidonate 5-lipoxygenase): biochemical pActivity 5.5
- CA: biochemical pActivity 7.47; cellular pActivity 7.47
- CA1 (carbonic anhydrase 1): biochemical pActivity 6.58
- CA12 (carbonic anhydrase 12): inhibitor; biochemical pActivity 7.74
- CA13 (carbonic anhydrase 13): biochemical pActivity 7.01
- CA14 (carbonic anhydrase 14): biochemical pActivity 6.16
- CA15: biochemical pActivity 7.35
- CA2 (carbonic anhydrase 2): inhibitor; biochemical pActivity 7.68; cellular pActivity 6.74
- CA3 (carbonic anhydrase 3): inhibitor; biochemical pActivity 4.64
- CA4 (carbonic anhydrase 4): biochemical pActivity 6.06
- CA5A (carbonic anhydrase 5A): biochemical pActivity 6.1
- CA5B (carbonic anhydrase 5B): biochemical pActivity 7.03
- CA6 (carbonic anhydrase 6): biochemical pActivity 7.03
- CA7 (carbonic anhydrase 7): biochemical pActivity 5.66
- CA9 (carbonic anhydrase 9): biochemical pActivity 7.8
- CACNA1C (calcium voltage-gated channel subunit alpha1 C): cellular pActivity 4.97
- CAN2: biochemical pActivity 5.51
- CDH11 (cadherin 11): inhibitor
- CYP2C9 (cytochrome P450 family 2 subfamily C member 9): biochemical pActivity 5.0
- CYP2D6 (cytochrome P450 family 2 subfamily D member 6 (gene/pseudogene)): cellular pActivity 6.0
- CYP3A4 (cytochrome P450 family 3 subfamily A member 4): biochemical pActivity 4.8
- DRD1 (dopamine receptor D1): cellular pActivity 4.7
- EPHX2 (epoxide hydrolase 2): biochemical pActivity 4.0
- HDAC1 (histone deacetylase 1): biochemical pActivity 5.79
- HDAC10 (histone deacetylase 10): biochemical pActivity 5.79
- HDAC11 (histone deacetylase 11): biochemical pActivity 5.79
- HDAC2 (histone deacetylase 2): biochemical pActivity 5.79
- HDAC3 (histone deacetylase 3): biochemical pActivity 5.79
- HDAC4 (histone deacetylase 4): biochemical pActivity 5.79
- HDAC5 (histone deacetylase 5): biochemical pActivity 5.79
- HDAC6 (histone deacetylase 6): biochemical pActivity 5.79
- HDAC7 (histone deacetylase 7): biochemical pActivity 5.79
- HDAC8 (histone deacetylase 8): biochemical pActivity 5.79
- HDAC9 (histone deacetylase 9): biochemical pActivity 5.79
- KCNH2 (potassium voltage-gated channel subfamily H member 2): biochemical pActivity 5.22
- LMNA (lamin A/C): biochemical pActivity 4.45
- MAPK14 (mitogen-activated protein kinase 14): biochemical pActivity 6.09
- MT-CO1 (mitochondrially encoded cytochrome c oxidase I): biochemical pActivity 4.61
- MT-CO2 (mitochondrially encoded cytochrome c oxidase II): biochemical pActivity 6.4; cellular pActivity 6.55
- MTCA1: biochemical pActivity 4.99
- MTCA2: biochemical pActivity 6.15
- NCE103: biochemical pActivity 6.94
- NEU1 (neuraminidase 1): inhibitor
- PDE4D (phosphodiesterase 4D): biochemical pActivity 4.7
- PDE5A (phosphodiesterase 5A): biochemical pActivity 4.44; cellular pActivity 4.43
- PDPK1 (3-phosphoinositide dependent protein kinase 1): inhibitor; biochemical pActivity 4.32; cellular pActivity 4.32
- PGR (progesterone receptor): biochemical pActivity 5.18
- PTGES (prostaglandin E synthase): biochemical pActivity 6.27; cellular pActivity 6.37
- PTGS1 (prostaglandin-endoperoxide synthase 1): inhibitor; biochemical pActivity 4.41; cellular pActivity 5.77
- PTGS2 (prostaglandin-endoperoxide synthase 2): inhibitor; biochemical pActivity 7.61; cellular pActivity 7.18; drug target
- SLC29A1 (solute carrier family 29 member 1 (Augustine blood group)): biochemical pActivity 4.61
- SLC6A2 (solute carrier family 6 member 2): biochemical pActivity 4.8; cellular pActivity 5.14
- SLC6A3 (solute carrier family 6 member 3): biochemical pActivity 5.23; cellular pActivity 5.66
- SLC6A4 (solute carrier family 6 member 4): biochemical pActivity 5.64; cellular pActivity 5.34
- STAT3 (signal transducer and activator of transcription 3): inhibitor
- TSHR (thyroid stimulating hormone receptor): biochemical pActivity 6.1

Compound: CELECOXIB
